Organism: Homo sapiens
Source: Harmonizome dataset HMDB Metabolites of Enzymes
Set type: metabolite
Association: protein-metabolite associations by manual literature curation
Measurement: association by literature curation

Genes (34):
APOA1, APOA4, APOA5, APOB, APOC3, APOE, CD36, CEL, CES1, CETP, CPT1A, CPT1B, CPT2, DGAT1, DGAT2, LIPA, LIPC, LIPE, LIPF, LIPG, LPL, MGLL, MOGAT1, MOGAT2, MOGAT3,
MTTP, P4HB, PLB1, PNLIP, PNLIPRP1, PNLIPRP2, PNPLA3, PNPLA4, SLC27A1

Gene set: TG(24:0/18:0/20:4(8Z,11Z,14Z,17Z))
Link: http://www.hmdb.ca/metabolites/HMDB47096
